# signet ring cell adenocarcinoma

Organism: Xenopus tropicalis
Source: Alliance of Genome Resources disease annotations
Evidence codes: IEA electronic annotation

An adenocarcinoma that derives from epithelial cells originating in glandular tissue, which have signet ring appearance.

Associated genes (1):
- tff3 (trefoil factor 3, gene 1): marker via orthology, IEA based on TFF1 (Hsa)

Further genes annotated to more specific terms (2):
runx1 cd44

Identifier: DOID:3493
Synonyms: signet ring carcinoma; signet ring cell carcinoma
Parent terms: is a adenocarcinoma; is a Cystic, Mucinous, and Serous Neoplasms
Child terms with annotated genes: colon signet ring adenocarcinoma (1); Krukenberg carcinoma (1)
